Organism: Homo sapiens
Source: DSigDB
Evidence: approved drug, ChEMBL activity

Targets (4):
- EHMT2 (euchromatic histone lysine methyltransferase 2): Potency 14125.4 nM; Potency 10000.0 nM; Potency 5623.4 nM
- HTR1A (5-hydroxytryptamine receptor 1A): EC50 1075.0 nM
- APEX1 (apurinic/apyrimidinic endodeoxyribonuclease 1): Potency 4466.8 nM
- MAPT (microtubule associated protein tau): Potency 25118.9 nM

Compound: Methysergide maleate
